Set: Endometrial Stromal Sarcoma, High Grade
Species: Homo sapiens
Database: Harmonizome dataset DisGeNET Gene-Disease Associations
Link: https://www.disgenet.org/browser/0/1/0/C2239246
Set type: disease
Association: gene-disease associations curated from genetic association studies
Measurement: genetic association by data aggregation from genome-wide association and other genetic association studies

Genes (14):
- NCAM1 (neural cell adhesion molecule 1)
- BCOR (BCL6 corepressor)
- SMARCA4 (SWI/SNF related BAF chromatin remodeling complex subunit ATPase 4)
- CCND1 (cyclin D1)
- YWHAE (tyrosine 3-monooxygenase/tryptophan 5-monooxygenase activation protein epsilon)
- MDM2 (MDM2 proto-oncogene)
- CTNNB1 (catenin beta 1)
- CDKN2A (cyclin dependent kinase inhibitor 2A)
- SMARCB1 (SWI/SNF related BAF chromatin remodeling complex subunit B1)
- JAZF1 (JAZF zinc finger 1)
- CD99 (CD99 molecule (Xg blood group))
- NUTM2A (NUT family member 2A)
- SUZ12 (SUZ12 polycomb repressive complex 2 subunit)
- NCOA2 (nuclear receptor coactivator 2)
